GO term: skeletal muscle fiber development
Species: Gallus gallus
Database: Gene Ontology annotations
Description: The process whose specific outcome is the progression of the skeletal muscle fiber over time, from its formation to the mature structure. Muscle fibers are formed by the maturation of myotubes. They can be classed as slow, intermediate/fast or fast.
Identifier: GO:0048741
Synonyms: skeletal muscle fibre development; skeletal myofiber development; skeletal myofibre development
Parent terms: is a myotube cell development; part of skeletal muscle tissue development
Child terms with annotated genes: neuromuscular junction development, skeletal muscle fiber (1)
Aspect: biological process
Evidence codes: IBA biological aspect of ancestor; IEA electronic annotation; IMP mutant phenotype; ISS sequence or structural similarity

Genes annotated directly (8):
- MYORGL (myogenesis regulating glycosidase like): involved in, IBA
- KLHL40 (kelch like family member 40): involved in, IBA; IEA
- LMOD3 (leiomodin 3): involved in, IEA
- ACTA1 (actin alpha 1, skeletal muscle): involved in, ISS
- ACTN1 (actinin, alpha 1): involved in, IMP (occurs in skeletal muscle myoblast) PMID:19166831
- SELENON (selenoprotein N): involved in, IBA
- MYORG (myogenesis regulating glycosidase): involved in, IBA; IEA
- AMBRA1 (autophagy and beclin 1 regulator 1): involved in, IEA

Further genes annotated to more specific terms (1):
CNTNAP1
